ceh-16 (Homeobox protein engrailed-like ceh-16)
Caenorhabditis elegans, ChIP-Atlas target genes

Method: ChIP-seq peaks within 1 kb of the transcription start site, averaged over public experiments; at most 1,000 genes are listed

Genes ranked by mean peak score (739):
frm-5.2, rpl-3, rpl-15, K11H12.8, K11H12.1, cdc-48.1, fasn-1, rpl-35, eelo-2, rpl-18A, cyc-2.1, Y17G9B.5, rps-19, hsr-9, iff-2, F54C9.14, ZK1248.17, H41C03.3, Y24D9A.6, ska-3, rps-12, serp-1.1, eif-3.C, F48F7.5, fzr-1,
tag-340, nhl-2, puf-9, atat-2, sco-1, C01F1.6, rml-4, his-65, his-57, his-48, his-47, his-9, his-26, his-25, his-14, his-13, his-10, his-32, his-31, gpap-1, scpr-1, mig-5, cct-1, his-4, his-3,
cbp-1, epn-1, sec-61.G, F32D8.7, F32D8.13, tasp-1, rnf-113, K01G5.10, rps-3A, ifet-1, rpl-12, lin-54, his-60, his-59, tlp-1, soc-1, pmt-2, his-6, his-5, cox-5A, drap-1, Y57G11C.8, rpl-11.2, his-54, his-53,
his-52, his-51, his-22, his-21, his-20, his-19, set-16, drr-2, W09C5.12, ntl-2.1, his-68, his-67, alg-5, tatn-1, sesn-1, cmtr-1, his-66, his-58, sqd-1, C14H10.2, set-4, rpa-2, Y80D4G.2, pdhk-2, nlp-4,
ZC506.1, F59C6.18, his-37, C50F4.6, C33A12.4, C33A12.3, egg-5, eif-3.B, ndk-1, cert-1, nra-2, lin-53, cyp-31A2, egl-30, C53H9.4, vig-1, adk-1, C26H9A.3, clec-9, ppm-1.A, tra-3, dld-1, nspg-9, ndx-1, T27A8.7,
tim-1, Y75B8A.23, set-21, rpl-7A, cyp-13A2, B0284.3, rpl-37A, mrck-1, ins-39, bop-1, meic-1, elt-1, hsp-3, C15H9.5, mdt-19, apb-1, T23E7.6, snr-4, fbxb-58, pcyt-2.1, rab-18, par-2, kbp-4, agt-2, F09E5.3,
sec-15, C28G1.2, his-50, his-49, his-28, his-27, K06C4.1, F53B2.5, F07B7.8, Y62E10A.3, wapl-1, htz-1, hsp-60, Y22D7AL.10, his-18, his-17, frpr-13, lgg-2, eif-2Bgamma, tre-1, fust-1, dad-1, aakg-5, rpl-22, ify-1,
F36A2.7, trap-3, sec-61.B, ifbp-1, K11D2.4, ntl-11, vps-32.1, icd-1, F09A5.3, C56C10.7, prp-8, bath-42, lam-1, his-64, his-63, W03F8.4, bet-2, spc-1, hat-1, M03C11.3, mtm-5, Y34B4A.7, trf-2, F53B3.5, F46H5.2,
F08G2.5, cct-8, Y55F3AR.2, Y65A5A.1, tub-2, Y71G12A.5, C55C3.8, rps-10, lin-9, tmem-39, C34C12.8, atf-6, rfc-4, eef-1A.1, fipr-21, myrf-1, jtr-1, Y77E11A.7, rsp-4, ndx-6, dnsn-1, cup-14, ndub-8, C24H12.4, rpb-11,
W01G7.4, sec-24.1, dnj-20, F44E7.4, zip-2, uggt-1, ubq-2, rps-20, frg-1, ekl-4, ZK1010.2, swah-1, dpy-23, trap-2, ile-2, rps-28, Y41D4B.4, K01A2.5, ftt-2, F58D5.5, unc-85, pinn-1, F09C8.2, Y87G2A.18, Y87G2A.1,
nra-3, R13A5.7, epg-7, rps-15A, polh-1, spig-18, tba-2, C47B2.2, hir-1, F13H8.2, cebp-1, mif-4, mek-5, ipla-6, C37A2.8, peb-1, mdt-26, srz-97, clec-57, T26A8.4, pdtf-1, lpr-3, hlh-11, cpf-2, sms-2,
egl-27, T23G4.2, T23G4.127, cnk-1, F13C5.2, rpl-5, ints-8, col-38, glit-1, dnj-14, T02E1.2, ztf-7, plrg-1, eef-1B.1, aco-2, grd-3, pas-5, K08D8.6, K08D8.1, attf-2, F09G2.2, swsn-6, perm-3, dct-6, hst-2,
B0361.9, B0361.14, hex-3, fbxb-85, abcf-2, tmie-1, T27E9.2, T13C5.6, C14F11.7, pdi-2, ndab-2, adm-2, cdc-6, acin-1, Y59A8B.24, unc-84, kin-29, vgln-1, C08H9.16, vha-12, his-44, his-43, his-16, his-15, his-12,
his-11, F48A11.4, ttc-7, rpb-3, pas-4, ddp-1, Y25C1A.8, pqn-51, Y8A9A.2, K11D12.14, wwp-1, simr-1, sdha-1, C06A5.3, spas-1, nhr-47, dnj-19, trm-2A, mrpl-28, mog-4, spat-3, gap-2, pfd-1, nhr-137, eef-2,
clsp-1, F01G4.6, hlh-30, chd-7, C18B12.4, wve-1, tag-65, swp-1, rpl-23, mrpl-55, ccz-1, R06C1.4, mcrs-1, fbxa-75, atp-1, K08F11.1, dnj-13, pkhm-2, F54D5.9, rpl-14, F07H5.13, C27C12.4, C27C12.1, zfp-3, tomm-20,
malt-1, ceh-38, asb-2, cyn-4, copz-1, ahcy-1, B0205.9, fau-1, rpl-39, C26F1.3, vps-37, din-1, top-2, npp-3, sec-3, rme-4, his-24, sre-23, ran-5, Y105C5A.1, R12C12.6, H14E04.2, srpa-68, srh-16, set-26,
nlp-24, his-56, his-55, his-46, his-45, tsr-2, B0035.21, let-70, klc-1, gfi-3, cwf-19L2, atg-7, M163.8, M163.11, wdr-46, rps-15, cct-6, alh-9, F36A2.9, ubxn-2, mif-3, let-526, aco-1, F48C1.3, F13G3.10,
egas-1, Y57G11C.22, pde-12, rbc-2, nas-10, cox-6B, nduc-2, Y71H2AM.20, ndua-8, Y54F10AM.15, citk-1, F02C12.3, C15C6.3, rpt-2, aps-1, nfya-1, mrps-7, lsd-1, Y57G11C.3, rpl-36A, rbm-39, nuo-1, gmps-1, cap-2, atg-3,
C09H10.4, C04A11.5, klp-6, Y18D10A.4, B0353.1, wbp-4, rps-3, F56G4.6, sna-3, saeg-1, ram-2, K02C4.2, ubl-5, rpl-41.2, rpl-41.1, lin-7, gnrr-1, gna-1, dnj-11, cdk-5, Y54G11A.9, Y54G11A.17, elof-1, F38A5.2, srdf-3,
B0024.11, snrp-40.1, W09G10.9, F08G12.3, nhr-32, ahsa-1, C01G10.7, txbp-3, ska-1, fbxa-83, pgm-2, Y106G6H.16, prel-3, vtip-1, C14A11.9, nduf-2.2, mdt-1.2, dlc-1, ced-5, pole-3, F01D4.5, sym-4, Y39G8B.2, C36E8.4, lig-4,
akap-17A, clk-2, F17E5.2, C07H6.2, vha-15, gex-3, clu-1, prp-40, fbxl-2, sre-47, ift-43, fut-3, dsh-2, vps-39, chst-1, T07A5.1, F13A7.14, C41C4.9, gly-12, cpz-2, T28B8.1, T23G11.11, T23G11.1, urm-1, taf-11.3,
pqn-59, vps-25, rsp-6, nhr-58, lin-59, acs-2, K08H2.7, C33H5.13, lgg-1, rpl-9, ppat-1, mfsd-11, lpd-7, hsp-12.3, F38E11.9, rps-24, tmyb-1, pqn-87, rsl-24D1, nhr-1, nasp-2, lin-15B, Y105C5A.1272, Y105C5A.1268, C50B6.3,
rps-17, W05H9.4, F11D5.1, ucr-2.1, pcrg-1, par-3, nmat-1, mrpl-40, hsp-90, attf-3, F54C4.4, E04F6.6, C47E8.4, C47E8.11, vps-60, gcy-33, cpr-9, F41E6.15, vab-10, unc-23, rpl-13A, hpo-2, atg-18, lias-1, hel-1,
F13E6.1, C26D10.4, rps-16, mut-15, mai-2, fib-1, B0546.4, rbx-1, pqn-70, memb-1, mdl-1, ZK287.7, usp-4, ttc-4, myrf-2, cdc-14, C36E6.2, C17G10.13, C17G10.1, mcm-4, Y54G11A.2, Y39G10AR.32, H40L08.8, H40L08.7, H40L08.2,
tceb-3, gskl-1, somi-1, clc-23, F55A11.6, sup-17, rpl-38, nhr-94, nhr-152, imb-3, fbxl-4, vbh-1, mtm-3, mrpl-17, eor-2, arrd-19, Y54E10A.6, F35F10.1, vha-8, unc-115, twk-5, ccdc-47, C17H12.2, C06E2.5, sto-4,
wip-1, ubql-1, pdi-3, noah-1, larp-1, cst-1, vps-51, tos-1, tba-1, lin-35, cox-5B, C44C1.1, mgrn-1, rnp-1, ogdh-2, nath-10, mig-38, dhs-2, cst-2, Y43F8C.3, F40F11.3, C24A8.6, tmem-107, rps-26, Y73B6BL.44,
T09B4.5, phdh-1, lmp-1, C14B9.3, tmed-10, spk-1, rheb-1, lin-28, dpy-27, F02E9.7, EGAP1.1, B0464.9, nhr-175, lin-36, dhs-25, dhhc-9, Y43F8B.2, F39E9.14, F14H8.8, D1005.4, D1005.10, scpl-3, nol-56, his-62, his-61,
gpd-3, cye-1, fln-2, atgp-1, msp-65, rabr-1, tag-294, nhr-48, mpz-3, gcy-31, D2021.4, cyn-11, T01B7.5, nhr-19, F57G12.1, czw-1, F20D12.12, ceh-20, zyg-11, nxt-1, D2096.7, sym-1, syd-2, rbr-2, inx-13,
mob-3, miz-1, hmg-1.2, anc-1, unc-62, nhr-168, nhr-155, sor-3, gst-27, gst-26, erd-2.1, epc-1, Y111B2A.12, F40B5.2, F28H6.7, unc-40, rgs-7, npp-7, klp-13, F53C11.5, F22D3.4, F21C10.10, F18H3.1, nurf-1, F44E5.4,
arr-1, K07E3.4, dyci-1, lin-66, gpa-1, epg-9, crt-1, C06E2.1, col-144, col-10, ceh-13, akt-2, nrfl-1, T07E3.4
